MPO Gene-Phenotype Associations
Organism: Mus musculus (genes given as human orthologs)
Source: Harmonizome
observed phenotypes of transgenic mice collected from mouse phenotyping studies

abnormal vomeronasal sensory neuron morphology: GNG2, KIRREL3
  any structural anomaly of chemosensitive cells that innervate the vomernasal organ epithelium and are responsible for receiving and transmitting pheromone signals (Mammalian Phenotype Ontology, MP_0011679)
increased susceptibility to experimental autoimmune myasthenia gravis: CD55
  greater likelihood that an organism will develop disease symptoms similar to human myasthenia gravis upon induction with antigens to acetylcholine receptor subunits (Mammalian Phenotype Ontology, MP_0004823)
abnormal rhombomere 4 morphology: CYP26A1, HOXB1, HOXB2, LMX1A, MAFB
  any structural anomaly of the fourth transiently divided segment of the developing rhombencephalon; rhombomeres are lineage restricted, express different genes from one another, and adopt different developmental fates; rhombomeres are numbered in caudal to rostral order (Mammalian Phenotype Ontology, MP_0012796)
absent cochlear hair cell stereocilia: HR, POU4F3
  complete absence of the nonmotile, actin-filled specialized microvilli (stereocilia) which are normally arrayed on cochlear inner and outer hair cells (Mammalian Phenotype Ontology, MP_0004526)
increased brain cholesterol level: MECP2, NPC1
  greater than normal amount in the brain of the principal sterol of vertebrates and the precursor of many steroids, including bile acids and steroid hormones; it is a component of the plasma membrane lipid bilayer and of plasma lipoproteins and can be found in all animal tissues (Mammalian Phenotype Ontology, MP_0010162)
seminal vesicle atrophy: PLAG1, RARG
  acquired size diminution of the seminal vesicles, associated with wasting as from death and reabsorbtion of cells, diminished cellular proliferation, decreased cellular volume, pressure, ischemia, malnutrition, reduced function or malfunction, or hormonal changes (Mammalian Phenotype Ontology, MP_0013319)
calcified mitral valve: KL
abnormal peritoneal vaginal process morphology: HOXA10
  any structural anomaly of the peritoneal diverticulum in the embryonic lower anterior abdominal wall that traverses the inguinal canal; in the male it forms the tunica vaginalis testis and normally loses its connection with the peritoneal cavity; a persistent processus vaginalis in the female is known as the canal of Nuck (Mammalian Phenotype Ontology, MP_0009217)
excessive digestive secretion: GPR39, LASP1, TFF2, TP73
  increase in the production and/or release of a physiologically active substance (usually but not exclusively in liquid form) from a cell or a gland of the digestive system (Mammalian Phenotype Ontology, MP_0000503)
delayed head development: BTAF1
  late onset of the induction and/or differentiation of the head (Mammalian Phenotype Ontology, MP_0012177)
increased hyoid bone size: FGFR3, ZNF521
  greater size of the U-shaped bone lying between the mandible and the larynx that supports the tongue muscles (Mammalian Phenotype Ontology, MP_0009911)
decreased circulating factor ix level: MGAT4B
parietal bone hypoplasia: BNC2, ITGB1BP1, RUNX2, WDR19
  underdevelopment or reduced size, usually due to a reduced number of cells, in the curved bone forming part of the vault of the cranium (Mammalian Phenotype Ontology, MP_0004420)
increased pancreatic delta cell number: ARX, PCSK2, SEC61A1
  increased number of the cells found in the pancreas that secrete somatostatin (Mammalian Phenotype Ontology, MP_0009180)
biventricular, discordant atrioventricular connection: CC2D2A, DNAH11, DNAH5
small rosenthal canal: POU4F3
  reduced size of the winding tube of the bony labyrinth that makes two and a half turns about the modiolus of the cochlea (Mammalian Phenotype Ontology, MP_0004306)
increased susceptibility to prion infection: CD40LG, PRNP
  increased likelihood that an organism will develop ill effects from the small proteinaceous infectious particles which are resistant to inactivation by procedures that modify nucleic acids and which contain an abnormal isoform of a cellular protein that is a major and necessary component (Mammalian Phenotype Ontology, MP_0005364)
lung cysts: ODAD2, BMP5, CLEC7A, IFT27, SPP1
  abnormal membranous or fluid-filled sacs appearing in the lung (Mammalian Phenotype Ontology, MP_0004880)
bile duct hyperplasia: B9D1, BICC1, CHD2, MAP3K14, PKHD1, TNIP1
  Hyperplasia of the biliary tree, as manifested by increased size of bile ducts, dilated lumen, and histologically by an increased number of epithelial cells or hyperplasia. (Human Phenotype Ontology, HP_0006560)
abnormal olfactory bulb granule cell layer morphology: CCDC88A, DAB1, DLX5, RELN, RORA, TSHZ1
decreased frequency of paradoxical sleep: ATP1A3
  decreased incidence or duration of the sleep stage in which dreams occur and the body undergoes marked changes including rapid eye movement, loss of reflexes, and increased pulse rate and brain activity (Mammalian Phenotype Ontology, MP_0012286)
increased renal glomerulus lobularity: MARK2
  distortion of the renal glomerular architecture usually accompanied by increased mesangial cell proliferation and following crowding of the proliferated cells towards the axis of the capillary loops and peripheral recanalization, giving the glomerular tuft a lobular or hypersegmented appearance (Mammalian Phenotype Ontology, MP_0011567)
abnormal subcommissural organ morphology: MSX1, RFX4, SOCS7
  any structural anomaly of the circumventricular organ derived from ependymal cells that is located at the junction of the third ventricle and the cerebral aqueduct and which secretes somatostatin (Mammalian Phenotype Ontology, MP_0009716)
abnormal intestinal calcium absorption: PHEX, VDR
  any anomaly in the ability of the body to take up calcium into the blood by absorption from the small intestine (Mammalian Phenotype Ontology, MP_0011219)
abnormal spinal cord ventral commissure morphology: CRPPA
  any structural anomaly of the band of nerve fibers which cross the midline of the spinal cord ventral to the central canal and posterior grey commissure (Mammalian Phenotype Ontology, MP_0009695)
increased transitional stage t2 b cell number: CD79A, PLCG2
  greater number of a type of a transitional stage B cell that has the phenotype surface IgM-positive, surface IgD-postive, CD21-positive, CD23-positive, CD62L-negative, and is located in the splenic B follicles (Mammalian Phenotype Ontology, MP_0009925)
abnormal laryngeal muscle morphology: GTF2IRD1, MYOG, TBX1
  any structural anomaly of the muscles associated with the larynx (Mammalian Phenotype Ontology, MP_0002263)
abnormal node of ranvier morphology: CNTNAP1, HSPG2, SH3TC2
  any structural anomaly of the short unmyelinated segments of an axon between myelinated segments, where voltage gated channels accumulate and regenerate an action potential as it is conducted along the axon (Mammalian Phenotype Ontology, MP_0010732)
increased b-2 b cell number: BCL2L11, PTPRJ, TLR8
  greater number of conventional B cells subject to antigenic stimulation and dependent on T cell help and with a distinct surface marker expression pattern from B-1 B cells (Mammalian Phenotype Ontology, MP_0008206)
abnormal omental fat pad morphology: G0S2, LEPR
  any structural anomaly of the encapsulated adipose tissue associated with the fold of peritoneal tissue that extends from the stomach to the posterior abdominal wall after associating with the transverse colon (Mammalian Phenotype Ontology, MP_0010044)
